germ band
Drosophila melanogaster, FlyBase phenotype annotations (phenotypic class, or the anatomical structure affected)

Embryonic collection of cells that will give rise to the metameric regions of the embryo, comprising precursors of the gnathal, thoracic and abdominal segments (Campos-Ortega and Hartenstein, 1997).

Identifier: FBbt:00000102
Parent terms: is a developing embryonic structure
Child terms with annotated genes: trunk mesoderm (32)

Genes whose perturbation gives this phenotype (25):
- ps (pasilla): ps<unspecified> PMID:11784037
- atos (atossa): atos<BG02278> PMID:35319107
- Fer1HCH (Ferritin 1 heavy chain homologue): Fer1HCH<00451> PMID:26192321; Fer1HCH<00451> (germline clone) PMID:26192321
- Lis-1 (Lissencephaly-1): Lis-1<unspecified> PMID:10993674
- peb (pebbled): peb<1142> PMID:10694415; peb<1142> PMID:24418439; peb<hnt-1> PMID:10694415
- POSH (Plenty of SH3s): POSH<p327> PMID:20933214; POSH<k15815> PMID:20933214; POSH<p92> PMID:20933214
- scb (scab): scb<5J38> (germline clone) PMID:12629042; scb<2> (germline clone) PMID:12629042
- Pli (Pellino): Pli<1> (germline clone) PMID:20117206
- wb (wing blister): wb<4Y18> (germline clone) PMID:12629042
- C1GalTA (Core 1 Galactosyltransferase A): C1GalTA<2.1> (embryonic stage 12) PMID:30910009
- rhea (rhea): rhea<2> (rescuable maternal effect) PMID:12408808
- crb (crumbs): crb<S025819> PMID:11973353; crb<S025807b> PMID:11973353; crb<S050920> PMID:11973353; 2 more
- baz (bazooka): baz<YD> (early extended germ band stage) PMID:15030758; baz<YD> (gastrula stage) PMID:15030758
- smog (smog): smog<null> PMID:26780298
- Cirl (Calcium-independent receptor for alpha-latrotoxin): Cirl<KO.attP.w-> PMID:33932333
- Qsox1 (Quiescin sulfhydryl oxidase 1): Qsox1<KG04615> (embryonic stage 12) PMID:30910009
- Fer2LCH (Ferritin 2 light chain homologue): Fer2LCH<00035> (germline clone) PMID:26192321; Fer2LCH<00035> (nutrition conditional) PMID:26192321
- mys (myospheroid): mys<11> PMID:12629042
- hzg (herzog): hzg<P69> (parental effect) PMID:31491385; hzg<C91> (parental effect) PMID:31491385
- PpV (Protein phosphatase V): PpV<X9> (extended germ band stage, germline clone) PMID:31484673
- sdk (sidekick): sdk<MB05054> PMID:31353316
- kay (kayak): kay<1> PMID:34990456; kay<2> PMID:34990456
- Sin3A (Sin3A): Sin3A<e64> PMID:25088419; Sin3A<EP2387> PMID:25088419
- mrva (minerva): mrva<EP3102> (embryonic stage 12) PMID:30910009
- Orct2 (Organic cation transporter 2): Orct2<EP1072> PMID:16774996; Orct2<R106> PMID:16774996; Orct2<R165> PMID:16774996; 1 more

Further genes annotated to more specific terms (31):
- emc (extra macrochaetae)
- twi (twist)
- if (inflated)
- srp (serpent)
- pnt (pointed)
- pbl (pebble)
- pnr (pannier)
- tor (torso)
- polo (polo)
- shn (schnurri)
- LanB1 (LanB1)
- jeb (jelly belly)
- stumps (stumps)
- LanB2 (Laminin B2)
- sr (stripe)
- scw (screw)
- sna (snail)
- pcs (parcas)
- hkb (huckebein)
- dpp (decapentaplegic)
- tin (tinman)
- dl (dorsal)
- tld (tolloid)
- N (Notch)
- wg (wingless)
- tkv (thickveins)
- hh (hedgehog)
- Alk (Anaplastic lymphoma kinase)
- htl (heartless)
- eya (eyes absent)
- foi (fear-of-intimacy)
